microRNA set: C3HC4-type RING finger domain binding (GO:0055131)
Species: Homo sapiens
Database: miEAA, GO Annotations indirect mature

microRNAs (263):
hsa-let-7b-5p, hsa-miR-101-3p, hsa-miR-103a-3p, hsa-miR-105-5p, hsa-miR-106a-3p, hsa-miR-106a-5p, hsa-miR-106b-5p, hsa-miR-107, hsa-miR-10a-5p, hsa-miR-10b-5p, hsa-miR-1202, hsa-miR-1205, hsa-miR-1226-3p, hsa-miR-1238-3p, hsa-miR-1253, hsa-miR-125b-5p, hsa-miR-1275, hsa-miR-1276, hsa-miR-1283, hsa-miR-1286, hsa-miR-1288-3p, hsa-miR-1292-5p, hsa-miR-1296-5p, hsa-miR-1297, hsa-miR-130a-3p,
hsa-miR-130b-3p, hsa-miR-130b-5p, hsa-miR-132-3p, hsa-miR-133a-3p, hsa-miR-133b, hsa-miR-142-3p, hsa-miR-142-5p, hsa-miR-146a-5p, hsa-miR-146b-5p, hsa-miR-149-5p, hsa-miR-151a-5p, hsa-miR-155-3p, hsa-miR-15a-5p, hsa-miR-15b-5p, hsa-miR-16-5p, hsa-miR-17-5p, hsa-miR-181a-5p, hsa-miR-181b-5p, hsa-miR-181c-5p, hsa-miR-181d-5p, hsa-miR-183-5p, hsa-miR-18a-3p, hsa-miR-1910-5p, hsa-miR-1914-5p, hsa-miR-193b-3p,
hsa-miR-195-5p, hsa-miR-197-3p, hsa-miR-205-5p, hsa-miR-20a-5p, hsa-miR-20b-5p, hsa-miR-212-3p, hsa-miR-22-3p, hsa-miR-221-3p, hsa-miR-223-5p, hsa-miR-25-3p, hsa-miR-26a-5p, hsa-miR-26b-5p, hsa-miR-27a-3p, hsa-miR-27b-3p, hsa-miR-28-5p, hsa-miR-296-3p, hsa-miR-301a-3p, hsa-miR-301b-3p, hsa-miR-3064-3p, hsa-miR-30a-5p, hsa-miR-30d-5p, hsa-miR-3139, hsa-miR-3160-3p, hsa-miR-3163, hsa-miR-3174,
hsa-miR-32-3p, hsa-miR-320a-3p, hsa-miR-324-3p, hsa-miR-324-5p, hsa-miR-326, hsa-miR-328-3p, hsa-miR-330-5p, hsa-miR-331-3p, hsa-miR-335-5p, hsa-miR-338-5p, hsa-miR-339-5p, hsa-miR-33a-3p, hsa-miR-33a-5p, hsa-miR-340-5p, hsa-miR-34a-5p, hsa-miR-34c-5p, hsa-miR-3609, hsa-miR-361-5p, hsa-miR-3613-3p, hsa-miR-3614-3p, hsa-miR-365a-3p, hsa-miR-365b-3p, hsa-miR-3666, hsa-miR-3667-3p, hsa-miR-3671,
hsa-miR-3674, hsa-miR-3692-3p, hsa-miR-378a-3p, hsa-miR-378a-5p, hsa-miR-3972, hsa-miR-423-3p, hsa-miR-424-5p, hsa-miR-425-3p, hsa-miR-4255, hsa-miR-4262, hsa-miR-4272, hsa-miR-4281, hsa-miR-4282, hsa-miR-4295, hsa-miR-4307, hsa-miR-4317, hsa-miR-4418, hsa-miR-4424, hsa-miR-4426, hsa-miR-4434, hsa-miR-4436b-5p, hsa-miR-4446-3p, hsa-miR-4465, hsa-miR-448, hsa-miR-4492,
hsa-miR-4496, hsa-miR-4498, hsa-miR-449a, hsa-miR-449b-5p, hsa-miR-4505, hsa-miR-4516, hsa-miR-4524a-5p, hsa-miR-4524b-5p, hsa-miR-4525, hsa-miR-454-3p, hsa-miR-455-3p, hsa-miR-4647, hsa-miR-4662b, hsa-miR-4665-5p, hsa-miR-4667-3p, hsa-miR-4682, hsa-miR-4709-5p, hsa-miR-4722-5p, hsa-miR-4723-5p, hsa-miR-4729, hsa-miR-4731-5p, hsa-miR-4768-3p, hsa-miR-4796-3p, hsa-miR-484, hsa-miR-495-3p,
hsa-miR-496, hsa-miR-497-5p, hsa-miR-5001-5p, hsa-miR-5006-5p, hsa-miR-5010-5p, hsa-miR-503-5p, hsa-miR-505-3p, hsa-miR-5089-3p, hsa-miR-509-3-5p, hsa-miR-509-5p, hsa-miR-519a-3p, hsa-miR-519b-3p, hsa-miR-519c-3p, hsa-miR-519d-3p, hsa-miR-520d-5p, hsa-miR-524-5p, hsa-miR-526b-3p, hsa-miR-545-3p, hsa-miR-548ac, hsa-miR-548ae-3p, hsa-miR-548ah-3p, hsa-miR-548ah-5p, hsa-miR-548aj-3p, hsa-miR-548am-3p, hsa-miR-548aq-3p,
hsa-miR-548au-3p, hsa-miR-548bb-3p, hsa-miR-548d-3p, hsa-miR-548h-3p, hsa-miR-548j-3p, hsa-miR-548p, hsa-miR-548x-3p, hsa-miR-548z, hsa-miR-5588-3p, hsa-miR-5590-3p, hsa-miR-5680, hsa-miR-5688, hsa-miR-5696, hsa-miR-5697, hsa-miR-5698, hsa-miR-570-3p, hsa-miR-5703, hsa-miR-5787, hsa-miR-579-3p, hsa-miR-580-3p, hsa-miR-582-5p, hsa-miR-587, hsa-miR-595, hsa-miR-607, hsa-miR-6072,
hsa-miR-6073, hsa-miR-6074, hsa-miR-6085, hsa-miR-615-3p, hsa-miR-625-3p, hsa-miR-625-5p, hsa-miR-627-5p, hsa-miR-637, hsa-miR-646, hsa-miR-6499-3p, hsa-miR-6504-3p, hsa-miR-6507-3p, hsa-miR-6509-3p, hsa-miR-6509-5p, hsa-miR-652-3p, hsa-miR-656-3p, hsa-miR-664a-3p, hsa-miR-664b-3p, hsa-miR-670-3p, hsa-miR-6734-3p, hsa-miR-6735-3p, hsa-miR-6750-5p, hsa-miR-6758-3p, hsa-miR-6771-3p, hsa-miR-6788-3p,
hsa-miR-6794-3p, hsa-miR-6801-3p, hsa-miR-6810-3p, hsa-miR-6814-5p, hsa-miR-6815-5p, hsa-miR-6822-5p, hsa-miR-6825-5p, hsa-miR-6826-3p, hsa-miR-6837-3p, hsa-miR-6838-5p, hsa-miR-6849-3p, hsa-miR-6865-5p, hsa-miR-6868-3p, hsa-miR-6870-5p, hsa-miR-6887-3p, hsa-miR-6891-3p, hsa-miR-7-1-3p, hsa-miR-7-2-3p, hsa-miR-7-5p, hsa-miR-708-5p, hsa-miR-7106-5p, hsa-miR-7111-5p, hsa-miR-744-5p, hsa-miR-762, hsa-miR-765,
hsa-miR-7853-5p, hsa-miR-7977, hsa-miR-802, hsa-miR-8081, hsa-miR-873-5p, hsa-miR-877-3p, hsa-miR-877-5p, hsa-miR-921, hsa-miR-92a-3p, hsa-miR-92b-3p, hsa-miR-93-5p, hsa-miR-937-5p, hsa-miR-940
